Gene list: Rothmund-Thomson syndrome type 1 ORPHA:221008
Species: Homo sapiens
Database: Enrichr library Orphanet Augmented 2021
Set type: genes associated with a disease
Resource: http://www.orphadata.org/

Genes (101):
- MSH6 (mutS homolog 6)
- NUP107 (nucleoporin 107)
- U2SURP (U2 snRNP associated SURP domain containing)
- PRKDC (protein kinase, DNA-activated, catalytic subunit)
- ANAPC1 (anaphase promoting complex subunit 1)
- IPO5 (importin 5)
- TEX10 (testis expressed 10)
- NAA15 (N-alpha-acetyltransferase 15, NatA auxiliary subunit)
- NUP155 (nucleoporin 155)
- HEATR1 (HEAT repeat containing 1)
- INTS2 (integrator complex subunit 2)
- TOPBP1 (DNA topoisomerase II binding protein 1)
- PDS5A (PDS5 cohesin associated factor A)
- MCM4 (minichromosome maintenance complex component 4)
- ATAD5 (ATPase family AAA domain containing 5)
- SERBP1 (SERPINE1 mRNA binding protein 1)
- FANCM (FA complementation group M)
- NCAPD2 (non-SMC condensin I complex subunit D2)
- LARS1 (leucyl-tRNA synthetase 1)
- ORC2 (origin recognition complex subunit 2)
- CCDC138 (coiled-coil domain containing 138)
- TTF2 (transcription termination factor 2)
- FANCD2 (FA complementation group D2)
- NAA25 (N-alpha-acetyltransferase 25, NatB auxiliary subunit)
- MTREX (Mtr4 exosome RNA helicase)
- NUP160 (nucleoporin 160)
- WDR75 (WD repeat domain 75)
- URB2 (URB2 ribosome biogenesis homolog)
- UBA2 (ubiquitin like modifier activating enzyme 2)
- FIRRM (FIGNL1 interacting regulator of recombination and mitosis)
- AHCTF1 (AT-hook containing transcription factor 1)
- FANCI (FA complementation group I)
- BMS1 (BMS1 ribosome biogenesis factor)
- TAF2 (TATA-box binding protein associated factor 2)
- IARS1 (isoleucyl-tRNA synthetase 1)
- ERCC6L (ERCC excision repair 6 like DNA helicase)
- GTF3C3 (general transcription factor IIIC subunit 3)
- PDCD11 (programmed cell death 11)
- NAT10 (N-acetyltransferase 10)
- PUS7 (pseudouridine synthase 7)
- RFWD3 (ring finger and WD repeat domain 3)
- HAUS6 (HAUS augmin like complex subunit 6)
- NUP153 (nucleoporin 153)
- SF3B3 (splicing factor 3b subunit 3)
- NCAPD3 (non-SMC condensin II complex subunit D3)
- ZGRF1 (zinc finger GRF-type containing 1)
- NUP205 (nucleoporin 205)
- POLA1 (DNA polymerase alpha 1, catalytic subunit)
- DDX21 (DExD-box helicase 21)
- G3BP1 (G3BP stress granule assembly factor 1)
- SMARCC1 (SWI/SNF related BAF chromatin remodeling complex subunit C1)
- PPAT (phosphoribosyl pyrophosphate amidotransferase)
- DHX15 (DEAH-box helicase 15)
- PAXIP1 (PAX interacting protein 1)
- TMPO (thymopoietin)
- CNOT1 (CCR4-NOT transcription complex subunit 1)
- KNTC1 (kinetochore associated 1)
- WDR12 (WD repeat domain 12)
- PFAS (phosphoribosylformylglycinamidine synthase)
- GART (phosphoribosylglycinamide formyltransferase, phosphoribosylglycinamide synthetase, phosphoribosylaminoimidazole synthetase)
- ABCE1 (ATP binding cassette subfamily E member 1)
- GMPS (guanosine monophosphate synthase)
- EPRS1 (glutamyl-prolyl-tRNA synthetase 1)
- RBM12 (RNA binding motif protein 12)
- CKAP5 (cytoskeleton associated protein 5)
- HELLS (helicase, lymphoid specific)
- WDR3 (WD repeat domain 3)
- NCBP1 (nuclear cap binding protein subunit 1)
- AQR (aquarius intron-binding spliceosomal factor)
- SUPT16H (SPT16 homolog, facilitates chromatin remodeling subunit)
- ORC1 (origin recognition complex subunit 1)
- LRPPRC (leucine rich pentatricopeptide repeat containing)
- WDHD1 (WD repeat and HMG-box DNA binding protein 1)
- XPO1 (exportin 1)
- NDC1 (NDC1 transmembrane nucleoporin)
- MTBP (MDM2 binding protein)
- WDR36 (WD repeat domain 36)
- UTP20 (UTP20 small subunit processome component)
- XPOT (exportin for tRNA)
- DNA2 (DNA replication helicase/nuclease 2)
- CIP2A (cellular inhibitor of PP2A)
- XPO5 (exportin 5)
- WRN (WRN RecQ like helicase)
- MDN1 (midasin AAA ATPase 1)
- DHX9 (DExH-box helicase 9)
- NUP133 (nucleoporin 133)
- GEMIN5 (gem nuclear organelle associated protein 5)
- POLQ (DNA polymerase theta)
- GSTCD (glutathione S-transferase C-terminal domain containing)
- TCERG1 (transcription elongation regulator 1)
- WDR43 (WD repeat domain 43)
- STIL (STIL centriolar assembly protein)
- POLR1A (RNA polymerase I subunit A)
- KIF20B (kinesin family member 20B)
- MCM8 (minichromosome maintenance 8 homologous recombination repair factor)
- PRMT3 (protein arginine methyltransferase 3)
- POLR1B (RNA polymerase I subunit B)
- TASOR2 (transcription activation suppressor family member 2)
- CSE1L (chromosome segregation 1 like)
- XPO4 (exportin 4)
- NCAPG2 (non-SMC condensin II complex subunit G2)
